Organism: Homo sapiens
Source: ChEA3 tissue library, innate immunity
Content: genes co-expressed with the factor in samples of this tissue

Co-expressed genes (300):
ABI1, PSEN1, FNIP2, B4GALT5, SAV1, RP2, NAMPT, ELOVL7, MCTP1, HIVEP2, ACSL1, PPP1R15B, TNFAIP3, SOD2, HIF1A, PLEKHF2, PIM1, HIPK3, MORC3, ATP13A3, MAP3K8, CH17-472G23.4, IRAK2, NFE2L2, RAPGEF2,
DSE, SLC26A2, TNIP3, CD44, PELI1, FNDC3B, ANO6, ZNF267, PIK3AP1, DRAM1, WTAP, KLF9, RFFL, P2RX7, LITAF, EPG5, DOCK4, CLIC4, TMEM185B, SGPP2, NBN, RIN2, GORAB, SGMS2, ARL8B,
PCGF5, NOCT, ELK1, TNFAIP8, RBBP8, LACTB, TP53BP2, TNFAIP2, DENND4A, PTGER2, CCRL2, UBE2D1, ZNRF2, RAP2C, USP12, MAP3K5, CCR5, SLC36A4, LCP2, STX11, AQP9, ARL5B, MFHAS1, IL1R1, PFKFB3,
PDE4DIP, PNRC1, SOCS3, ZNF654, SAMTOR, TIPARP, KBTBD2, SLC11A2, ETS2, SUSD6, DYNLT3, NFKBIZ, ATXN7L1, GCH1, TFEC, XBP1, PALM2AKAP2, TLR8, TLDC2, PTPN1, RNF19B, FMN1, MAMLD1, ADORA2A, PPTC7,
PTGS2, MEFV, CASP5, KCNA3, DENND5A, RIPK1, APOL6, FBXL3, EXOC8, HBP1, TMEM123, PDE8A, BCL2A1, CCNYL1, RBM47, STK26, PATL1, ZC3H12A, CCL4, LRCH1, LRP12, KDM7A, CD274, TENT2, CYLD,
RHOU, IL7, TJP2, DDX60L, DYRK3, ARHGEF11, DICER1, SLAMF7, RP11-8H2.1, AC013444.1, GS1-114I9.3, NFKBIA, BIRC2, MTF1, STAT4, DNAJB6, MGAT2, RABGEF1, CLIP1, CCNJ, ZNFX1, MB21D2, SRFBP1, ATP2C1, FUT4,
ARFGAP3, ACSL4, SLC41A2, GPR132, NAB1, SNN, INSIG1, RASSF3, PRLR, RELA, ERO1B, ICAM1, TRAF1, FLVCR2, LYN, PRXL2C, SLC9A8, DCP1A, ZBTB43, PSTPIP2, SPATA13, WASHC4, BTBD7, ELF4, AGFG1,
TBK1, PLSCR1, DNAJC3, SWT1, KMO, NR3C1, NFKB2, PANX1, OASL, TMED5, COQ10B, TRAF3IP2, IL10RA, NFKB1, ANXA5, LILRB3, AC112198.1, AMPD3, TRIM25, RPS6KC1, TDRD7, ZC3H12C, PNPLA8, ZNF277, STK17A,
RASA2, DNAJB9, ABL2, MAML2, HS3ST3B1, STARD8, HDX, GSAP, SDCBP, MED13, GK, N4BP1, ANKLE2, FEM1C, RIPK2, GBP2, TICAM1, SGK3, OGFRL1, SMIM3, ATF6, NOTCH2, PIK3CB, PTGES3P1, ZC3HAV1,
SBNO2, PLAGL2, PLA2G4A, RAB5A, NCR3LG1, IFIT1P1, AC010980.2, CR1L, CCSER2, BAZ1A, TRGV5, RP11-603B24.2, ZFYVE16, RALGAPA1P1, ADGRE2, GPR137B, FOXO3, OSBPL8, SGTB, GJB2, CHUK, RP1-47A17.1, CASP4, IMPDH1P10, FMO4,
NBPF8, SNX9, AC013461.1, CYRIA, EFR3A, IL10, GNB4, PIGA, HCAR2, RPSAP50, PPP4R2, SRC, RNF13, PDLIM5, WI2-1896O14.1, HIVEP1, RP11-611O2.3, RBM7, IL4R, GAPDHP14, RPS6KA3, CANT1, TRIP10, ACSL5, TICAM2,
FSD1L, IFIH1, DENND2D, STOM, CTBS, PIGV, EML4, NABP1, AP3B1, KRT8P31, TP53INP2, DUSP10, XRN1, RNF169, SLC25A24, IL15RA, ATP2B1, OTUD1, BLZF1, TLR4, NCF2, PLAGL1, TEC, NBPF19, LILRB2

Transcription factor: BACH1 (BTB domain and CNC homolog 1)
